Set: BBOX1
Species: Homo sapiens
Database: Enrichr library BioPlex 2017
Set type: proteins that physically interact with the named protein or belong to its complex
Resource: http://bioplex.hms.harvard.edu/

Genes (13):
- AZI2 (5-azacytidine induced 2)
- CASP2 (caspase 2)
- CIAPIN1 (cytokine induced apoptosis inhibitor 1)
- ITPR2 (inositol 1,4,5-trisphosphate receptor type 2)
- ITPR3 (inositol 1,4,5-trisphosphate receptor type 3)
- ITPRID2 (ITPR interacting domain containing 2)
- PCBP3 (poly(rC) binding protein 3)
- POLR3F (RNA polymerase III subunit F)
- PRKN (parkin RBR E3 ubiquitin protein ligase)
- RTF2 (replication termination factor 2)
- TANK (TRAF family member associated NFKB activator)
- TBK1 (TANK binding kinase 1)
- TXLNA (taxilin alpha)
